GO term: Mei2 nuclear dot complex
Species: Nakaseomyces glabratus CBS 138
Database: Gene Ontology annotations
Description: A ribonucleoprotein complex that forms during meiotic prophase in a fixed position in the horsetail nucleus; contains Mei2 and meiRNA. May play a role in the progression of meiosis I.
Identifier: GO:0033620
Synonyms: Mei2 dot
Parent terms: is a nuclear protein-containing complex; is a ribonucleoprotein complex
Aspect: cellular component
Evidence codes: IEA electronic annotation

Genes annotated directly: part of, IEA (7):
CAGL0J07810g CAGL0J02200g CAGL0L09020g CAGL0D06182g CAGL0M03553g CAGL0L02277g CAGL0K11374g
